Organism: Homo sapiens
Source: Harmonizome
SNP-phenotype association p-values curated from published GWAS

## PCA3 expression level
Genes: MSMB, KLK2, CTAGE12P, FLJ45872

## Insulin resistance/response
Genes: LOC100128714, CACNA1D, ZFAND3, LOC100506834, SEZ6L, CSMD1

## Serum protein levels (sST2)
Genes: IL33R, SLC9A4, IL1R1, IL36R, IL18RAP, DENND1B

## Resting heart rate
Genes: MYH6, SLC35F1, SLC12A9, FADS1, CANX, MAML1

## Liver enzyme levels
A quantification of liver enzymes, typically in blood, used by clinicians to determine liver injury, disease and function. (Experimental Factor Ontology, EFO_0004582)
Genes: ABO, PNPLA3, GPLD1, C12orf43, JMJD1C

## Optic nerve measurement (disc area)
Genes: MYPN, LRP1B

## Congenital heart malformation
any structural anomly of the heart that is present from birth (Experimental Factor Ontology, EFO_0005269)
Genes: MAML3

## Response to serotonin reuptake inhibitors in major depressive disorder (plasma drug and metabolite levels)
Genes: LOC102723950, PDZD2

## Attention deficit hyperactivity disorder (combined symptoms)
Genes: MAPRE1, DNMT3B, PARD3B, DPP6, FRMD1

## Response to methylphenidate treatment in attention-deficit/hyperactivity disorder (blood pressure)
Genes: PTCD3, MARK2, ST6GAL1, FGF14, RASGRF2

## Asthma or chronic obstructive pulmonary disease
Genes: COMMD10

## Serum uric acid levels
Genes: SLC2A9, ABCG2, CNTN4, SLC17A1

## Sensory disturbances after bilateral sagittal split ramus osteotomy
Genes: STK32B

## Bone mineral density (paediatric, upper limb)
Genes: CPED1, WNT4, TNFSF11

## Adverse response to chemotherapy in breast cancer (alopecia) (anti-microtubule)
Genes: ME3, ZNF462

## Bladder cancer (smoking interaction)
Genes: FMN1, PRKAR2B

## Hepatitis C induced liver cirrhosis
liver injury resulting from hepatitis C infection (Experimental Factor Ontology, EFO_0005129)
Genes: TSBP1, BTNL2

## Immune reponse to smallpox (secreted IL-10)
Genes: DYNC1I1, AGBL3, DNAH3, DAB1

## Puberty onset (breast development)
Genes: CAMTA1

## Schizophrenia (cytomegalovirus infection interaction)
Genes: CTNNA3

## Homeostasis model assessment of beta-cell function (interaction)
Genes: FAT3, PLXNA4, MAGI1, CDH13

## Multiple sclerosis (severity)
disease cluster belonging to disease group immune (Genetic Association Database)
Genes: MGAT5, LEKR1, NLRP11, C1GALT1, LOC101927998, MET

## Proinsulin levels
Genes: ARAP1, MADD, TCF7L2, SLC30A8, SGSM2, SNX7

## Multiple cancers (lung cancer, gastric cancer, and squamous cell carcinoma)
Genes: DNAH11, LRFN2

## Fasting plasma glucose
An fasting blood glucose measurement is a measurement of glucose in the blood of a patient at some defined time point after eating. (Experimental Factor Ontology, EFO_0004465)
Genes: G6PC2, MTNR1B, ZMAT4, PRDM5

## Body mass index (asthmatics)
Genes: STARD13, SLC24A2, PRKCQ, CPS1

## Eosinophil counts
Genes: SH2B3, IL33R, WDR36, TNXB

## Diastolic blood pressure (alcohol consumption interaction)
Genes: OBI1-AS1, TOGARAM2, SLIT1

## IgE levels in asthmatics (D.f. specific)
Genes: CDH13

## Cholesterol and Triglycerides
Genes: SRGAP2


Collection: GWAS Catalog SNP-Phenotype Associations
